elevation
Homo sapiens, Harmonizome dataset GeneRIF Biological Term Annotations

Set type: biological term
Association: gene-biological term associations from literature-supported statements describing functions of genes
Measurement: association by literature curation

Genes (419):
ABCA1, ABCB1, ABCG2, ACACB, ACE, ADAMTS13, ADIPOQ, ADM2, ADRB2, ADRB3, AFP, AGER, AGR2, AGT, AGTR1, AHCY, AKT1, ALB, ALDH7A1, ALOX12, ALPL, AMY1A, ANPEP, AOC3, APAF1,
APOA5, APOB, APP, AQP2, AQP4, AR, ARF6, ARMS2, ASNS, ATM, ATP6AP2, AVP, AVPR2, B2M, BACE1, BCL2, BCL2L1, BDNF, BIK, BMI1, BMP7, C4B, CALCA, CASP3, CASP5,
CASP9, CATSPER1, CBS, CCL17, CCL2, CCL5, CCND1, CD14, CD34, CD36, CD40, CD40LG, CD44, CD46, CD59, CDH1, CDH5, CDK5, CDKN1A, CDKN1B, CDX2, CEACAM5, CERS6, CETP, CGB3,
CHIT1, CKBE, CKM, COCH, COL3A1, COMP, COMT, CPB2, CRABP1, CREB1, CREM, CRP, CS, CSF1, CST3, CTLA4, CTNNB1, CTSG, CX3CL1, CXCL10, CXCL11, CXCL12, CXCL14, CXCL8, CYP11B2,
CYP2C19, DARS2, DBH, DCN, DDIT3, DDIT4, DEFB4A, DEGS1, DNER, DNMT3A, DNMT3B, DRD2, DRD4, E2F3, EDAR, EDN1, EGFR, EIF4E, ELANE, ELAVL1, ENG, ENTPD5, EPO, ERBB2, ESR1,
ESR2, EVPL, F2, F2RL3, F3, F7, F8, FABP4, FADD, FANCL, FAS, FASLG, FBXW7, FCN1, FCN3, FGF23, FGFR3, FOXO1, FOXP3, FTH1, FTL, FXN, GALR2, GDF15, GFAP,
GGT1, GHRL, GLA, GLI1, GNB1, GNG2, GPT, GPT2, GPX3, GRK2, GRN, GSK3A, GSTM1, GSTT1, GUCY1A2, HBG1, HDC, HFE, HGF, HIF1A, HLA-DQA1, HLA-DRB1, HLA-G, HMGB1, HMOX1,
HPGDS, HPSE, HRAS, HSP90AA1, HSPA1A, HSPA4, HSPB1, HTRA1, HTRA3, ICAM1, IDH1, IDH2, IDO1, IFNA1, IFNG, IGF1, IGF2BP1, IGFBP1, IGFBP4, IL10, IL12A, IL13, IL15, IL16, IL17A,
IL18, IL1A, IL1B, IL1RN, IL22, IL2RA, IL33, IL33R, IL6, IL7, ILK, ING4, INS, ITGB3, ITPR1, ITPR3, KCNMA1, KCNN3, KDR, KIF21A, KIT, KLF4, KLK3, KLRF1, KLRK1,
KRT18, LASP1, LATS2, LCN2, LCT, LDHB, LDLR, LEP, LGALS3, LGALS9, LIPC, LOX, LPA, LPL, LRRK2, LTB4R, MAD2L1, MAG, MAOB, MAPK14, MAPT, MARK4, MASP2, MBD2, MBL2,
MC2R, MCAM, MDK, MDM4, MET, MIF, MIR155, MIR181A2, MIR205, MIR210, MIR34A, MIR499A, MIR92A1, MMP12, MMP14, MMP2, MMP3, MMP7, MMP9, MPO, MT-CYB, MTHFR, MTR, MUC16, MUC4,
MUC5AC, MYH9, MYLIP, MYOC, NAMPT, NCR1, NDEL1, NF1, NFE2L2, NFKB1, NFKBIA, NLRP3, NOS2, NOS3, NPEPPS, NPPA, NPPB, NPY, NQO1, NR3C1, NSD2, OLR1, OXTR, PAPPA, PAWR,
PCK1, PCSK9, PDHA1, PDYN, PFN1, PIGO, PLAT, PLAU, PLAUR, PLTP, PMS2, PNPLA3, PON1, POU2F1, PPARG, PPARGC1A, PPARGC1B, PPL, PRAME, PRF1, PRKCA, PRKCE, PRNP, PROC, PROS1,
PROZ, PRSS2, PSEN1, PTGDR, PTGDR2, PTGER2, PTGES, PTGS1, PTGS2, PTH, PTK2, PTPN22, PTX3, RAPGEF3, RARA, RASA4, RBP4, ROCK2, RUNX2, RYR2, S100B, S100G, SAA1, SARAF, SCN5A,
SDC1, SELP, SERPINA1, SERPINE1, SIRT1, SKIL, SLC16A1, SLC2A1, SLC6A4, SLCO1B1, SMPD1, SMS, SMURF2, SNCA, SNCG, SOAT1, SOD2, SOST, SP1, SPARC, SRC, SRD5A1, SRSF3, ST2, STMN2,
SULT2A1, SUPV3L1, SYK, TARDBP, TEAD4, TERF2, TFPI, TGFB1, TGFBR2, THBD, TIMP1, TLK1, TNF, TNFRSF11B, TNFRSF1A, TNFSF13B, TNNI3, TNNT2, TP53, TP63, TRPC6, TRPM2, TRPV1, TRPV2, TSHR,
TSLP, UBIAD1, UGT1A1, UHRF2, USF1, UTS2, VCAM1, VEGFA, VHL, VNN1, VTRNA2-1, VWF, WT1, WWOX, XDH, XIAP, YWHAG, YY1AP1, ZPR1
